Disease: ovarian dysgenesis 6
Species: Rattus norvegicus
Database: Rat Genome Database disease ontology annotations
Description: A 46 XX gonadal dysgenesis that has material basis in homozygous mutation in the NUP107 gene on chromosome 12q15.
Identifier: DOID:0080498
Synonyms: ODG6
Parent terms: is a autosomal recessive disease; is a 46 XX gonadal dysgenesis
Evidence codes: ISO sequence orthology

Genes annotated directly (1):
- Nup107 (nucleoporin 107): ISO from OMIM; ISO from ClinVar PMID:25741868
